Elf4 (E74 like ETS transcription factor 4) (part 2 of 3)
Mus musculus, UniBind robust binding sites

Method: ChIP-seq peaks with a well-placed motif match, within 1000 bases of a transcription start site; from most of the collection's experiments

Genes with a site, most supported first, continued:
Ncbp3, Haspin, Ctns, Shpk, Cluh, Mnt, Ovca2, Wdr81, Mir22hg, Prpf8, Rilp, ENSMUSG00000109715, ENSMUSG00000085088, Inpp5k, Myo1c, Ywhae, Liat1, Dbil5, Gemin4, Timm22, Gosr1, Git1, Taok1, Myo18a, Dhrs13,
Dhrs13os, Supt6, Sdf2, Pigs, Unc119, Ift20, Tnfaip1, Nlk, Ccnq, Lyrm9, Nf1, Evi2b, Rab11fip4os1, Utp6, Crlf3, Tefm, Adap2os, Rnf135, Zfp207, C030013C21Rik, Ccl2, Ccl12, Cct6b, Zfp830, Lig3,
Gm11423, Rffl, Slfn5, Slfn10, Slfn2, Slfn3, ENSMUSG00000083161, Slfnlnc, Ap2b1, Ccl9, Ccl6, Ccl3, Ccl4, Wfdc17, Heatr6, Ddx52, Synrg, Aatf, Lhx1, Myo19, Pigw, Brip1, Brip1os, Rnft1, Vmp1,
Ptrh2, Dhx40, Smg8, Ska2, Prr11, ENSMUSG00000096205, ENSMUSG00000098641, ENSMUSG00000104896, ENSMUSG00000098925, ENSMUSG00000105115, Mks1, Scpep1, Trim25, Dgke, Pctp, Tmem100, Mmd, Nme2, Nme1, Nme1-nme2, B230206L02Rik, Abcc3, Acsf2, Gm11541, Zfp652,
Zfp652os, ENSMUSG00000085578, 4833417C18Rik, Gm11534, Atp5mc1, Gm11537, Snx11, Nfe2l1, Cdk5rap3, D030028A08Rik, Pnpo, Gm11532, Osbpl7, Gm11574, Tbkbp1, Mllt6, Psmb3, Pip4k2b, Mir8102, Snora21, Rpl23, B230217C12Rik, Fbxo47, Gm11630, Cacnb1,
Gm11629, Rpl19, Fbxl20, Med1, Cdk12, Psmd3, ENSMUSG00000085955, Cdc6, Rara, Smarce1, Eif1, Odad4, Cnp, Dnajc7, Nkiras2, Dhx58, Hspb9, Stat5b, Stat5a, Atp6v0a1, Coasy, Mlx, Psmc3ip, Retreg3, Tubg1,
Ezh1, Vps25, Becn1, Psme3, Tmem106a, ENSMUSG00000065944, Arl4d, Etv4, 4930417O22Rik, Dusp3, Cfap97d1, Tmem101, G6pc3, Ubtf, Rundc3a, Gpatch8, Ccdc43, Eftud2, Dnaaf19, Hexim1, Hexim2, Spata32, Arhgap27, Arhgap27os3, ENSMUSG00000085733,
Plekhm1, Arf2, ENSMUSG00000106014, Kansl1, Taco1, ENSMUSG00000085255, Limd2, ENSMUSG00000075480, Strada, Ddx42, Ccdc47, Smarcd2, Ern1, Polg2, Gm11707, Psmd12, Amz2, Arsg, Slc16a6, Kcnj2, Slc39a11, Cog1, Mtnap1, Vcf1, Rpl38,
Dnai2, Kif19a, Cd300a, Cd300c, Cd300ld, Cd300c2, Cd300ld3, Cd300e, Cd300lf, Nat9, Slc38a12, Mrpl58, Slc25a19, Grb2, Tmem94, Llgl2, Myo15b, Recql5, Sap30bp, H3f3b, Unc13d, Wbp2, Fbf1, Exoc7, Mfsd11,
Srsf2, Snhg20, ENSMUSG00000088529, Mir6516, Sec14l1, Tnrc6c, Tmc6, Syngr2, Gm20708, Pgs1, Cyth1, Usp36, Engase, Cbx8, Eif4a3, Sgsh, Slc26a11, Mir1932, Rnf213, Endov, A930037H05Rik, Chmp6, Oxld1, Ccdc137, Mrpl12,
Slc25a10, ENSMUSG00000086929, Mcrip1, Arhgdia, ENSMUSG00000102881, Alyref, Anapc11, Cenpx, Lrrc45, Dcxr, Dus1l, Csnk1d, Narf, Wdr45b, Gm12589, Asxl2, 1110002L01Rik, Dnmt3aos, Dnajc27, Cenpo, Ptrhd1, Hs1bp3, Pum2, Matn3, Wdr35,
Ttc32, Rdh14, Smc6, Gen1, Ddx1, Lpin1, Rock2, Pdia6, Nol10, ENSMUSG00000114024, Gm49326, Gm48398, ENSMUSG00000069755, 3110053B16Rik, Kidins220, ENSMUSG00000113774, Id2, ENSMUSG00000113745, ENSMUSG00000113669, Gm47713, Rnaseh1, Trappc12, Gm29541, Hbp1, 5430401H09Rik,
Pik3cg, Ccdc71l, ENSMUSG00000112171, Sypl1, 4933406C10Rik, Atxn7l1, Bzw2, Ankmy2, Agmo, Etv1, Arl4a, Arl4aos, Immp2l, Dnajb9, Mir5627, Scfd1, Hectd1, Nubpl, ENSMUSG00000064489, ENSMUSG00000064663, Sptssa, Eapp, ENSMUSG00000096349, Baz1a, Gm20403,
Mettl28, Srp54a, Mbip, Mipol1, Prps1l3, Trappc6b, Pnn, Gm527, Fancm, Gm47870, Mis18bp1, Mgat2, Rpl36al, Klhdc1, Klhdc2, 5830428M24Rik, Sos2, Nin, Gm48695, Pygl, Arid4a, 3110056K07Rik, Timm9, 2700049A03Rik, Ppm1a,
Prkch, Ppp2r5e, Plekhg3, Fntb, Churc1, Tmem229b, Rad51b, Gm30025, Cox16, S2bpcox16, Synj2bp, Gm17191, ENSMUSG00000091947, Med6, Gm49654, ENSMUSG00000064714, Zfyve1, Rbm25, Numb, Riox1, Gm26571, Pnma1, ENSMUSG00000113776, Mideas, Ptgr2,
Zfp410, Gm47484, Fam161b, Coq6, Rnf113a2, Aldh6a1, Lin52, Isca2, Npc2, Ylpm1, Dlst, Eif2b2, Nek9, Tmed10, Gm47819, Ttll5, Erg28, Ift43, Irf2bpl, Ahsa1, Vipas39, ENSMUSG00000106561, Gm48873, Slirp, ENSMUSG00000079036,
Snw1, Sel1l, Gpr65, Psmc1, Nrde2, Dglucy, Ccdc88c, Ppp4r3a, D130020L05Rik, Gm20702, Trip11, ENSMUSG00000093579, Cpsf2, Ndufb1, Lyset, Moap1, Glrx5, ENSMUSG00000088789, ENSMUSG00000113722, Papola, Vrk1, Cyp46a1, Evl, Yy1, Gm34220,
Wars1, Wdr25, Ppp2r5c, Gm19605, Hsp90aa1, Gm26912, Zfp839, Cdc42bpb, Tnfaip2, Eif5, Gm48248, Mark3, 2810029C07Rik, Coa8, Bag5, Gm15995, ENSMUSG00000113926, 5033406O09Rik, Atp5mj, Akt1, Pld4, Clba1, Cdca4, Gpr132, Gm47474,
Brf1, Tex22, Ighv8-6, Ighv8-7, Ighv1-58, ENSMUSG00000106325, ENSMUSG00000091087, Zfp386, ENSMUSG00000101814, Gdi2, Tasor2, Akr1c13, Akr1c12, Akr1e1, ENSMUSG00000094772, ENSMUSG00000053499, Pfkp, Larp4b, Edaradd, B3galnt2, Cdk13, Yae1d1, Gm48778, Elmo1, Aoah,
Trim27, Zkscan3, Pgbd1, ENSMUSG00000085788, Zscan26, Zkscan4, Zkscan8, H2ac14-ps, ENSMUSG00000105238, H2bc14, H4c9, Zfp322a, ENSMUSG00000113440, H3c6, H1f4, H4c3, Ripor2, Mrs2, Sox4, E2f3, Wrnip1, Serpinb9, Nqo2, Gm17083, Gm47065,
Fars2, Lyrm4, Nrn1, ENSMUSG00000100760, ENSMUSG00000100932, ENSMUSG00000114665, Gm47754, ENSMUSG00000114732, ENSMUSG00000114800, Snrnp48, Txndc5, ENSMUSG00000114638, Eef1e1, Gm47061, Mir5124a, Tmem14c, ENSMUSG00000114247, Nol7, Mcur1, Gm34084, Mylip, Gm47460, Gm47523, Nup153, Kif13a,
Tpmt, Kdm1b, Rnf144b, Fgd3, Cenpp, Nol8, Gm25394, Fbxw17, Syk, Auh, Gm16578, Thoc3, Cltb, Faf2, Tspan17, Rab24, Rgs14, Grk6, Dok3, Tmed9, B4galt7, Caml, Ddx46, Fbxl21, Hnrnpa0,
Gm48432, Hnrnpk, Rmi1, Tut7, ENSMUSG00000114354, Ctla2b, Gm49392, ENSMUSG00000096212, ENSMUSG00000113626, Gm3325, Zfp808, Gm3604, ENSMUSG00000095876, ENSMUSG00000076246, Zfp935, Gm49359, Zfp934, Platr25, ENSMUSG00000096098, Gm5141, Gm47603, Gm47602, Ercc6l2, Slc35d2, Cdc14b,
1810034E14Rik, Slc71a2, Zfp369, Uqcrb, Ramacl, Ptdss1, Mterf3, Zfp708, Zfp759, Rsl1, Zfp595, Zfp456, Gm28041, Zfp429, Zfp459, Zfp729b, Zfp729a, ENSMUSG00000114923, Tent4a, Srd5a1, Nsun2, D030007L05Rik, Slc12a7, Trip13, Brd9,
Exoc3, Pdcd6, Zfp72, ENSMUSG00000112964, Gm47467, Gm46430, Cast, Rfesd, Slf1, 2210408I21Rik, Adgrv1, Polr3g, Mblac2, Cetn3, ENSMUSG00000097793, Rasa1, Cox7c, ENSMUSG00000089940, Zcchc9, Msh3, Dhfr, Fam151b, Zfyve16, Serinc5, Mtx3,
Homer1, ENSMUSG00000093106, Wdr41, Aggf1, Gfm2, Nsa2, Hexb, Enc1, Tnpo1, Zfp366, Smn1, Naip2, Naip6, Gtf2h2, Rad17, ENSMUSG00000052293, ENSMUSG00000078941, Kdg4, Cenph, Slc30a5, Gm41043, Cd180, Erbin, Nln, Sgtb,
Trappc13, Trim23, Shld3, Ppwd1, Cenpk, Rgs7bp, Lrrc70, ENSMUSG00000042590, Zswim6, Depdc1b, ENSMUSG00000090358, Gapt, ENSMUSG00000114775, ENSMUSG00000114307, Gm38397, Gpbp1, Map3k1, ENSMUSG00000085204, Gm15326, Slc38a9, Gm41071, Arl15, Nnt, ENSMUSG00000116207, Hmgcs1,
Zbtb35, Rpp14, Cep15, Gm49355, Psmd6, Il3ra, Nr1d2, Ecd, Fam149b, Anxa7, Pofut4, Zswim8, Ndst2, Ap3m1, Adk, Gm23502, Lrmda, Polr3a, Gm26660, Gm32307, Ppif, Anxa11, Pde12, ENSMUSG00000096052, Mir7672,
Appl1, Hesx1, Tasor, Selenok, Actr8, Dcp1a, Prkcd, Glt8d1, Spcs1, Uqcc5, Bap1, Phf7, Dnah1, Gm49217, Capn7, Eaf1, Mettl6, Dph3, Oxnad1, Ercc6, Tmem273, Wdfy4, Gm49024, Gm49032, Gpr15lg,
Ghitm, Tspan14, Txndc16, Gpr137c, Ero1a, Psmc6, Gnpnat1, Ddhd1, Cdkn3, Gmfb, Cgrrf1, ENSMUSG00000061510, Gm18811, Mapk1ip1l, ENSMUSG00000114977, Dlgap5, Fbxo34, Gm49004, Tmem260, Naa30, Ttc5, Tep1, Gm26782, Pip4p1, Gm49342,
Pnp, Gm49038, Rnase4, Ang, Mettl17, Slc39a2, Gm16617, Zfp219, Hnrnpc, Tox4, Rab2b, Or10g1b, Trav14d-3-dv8, ENSMUSG00000105090, Dad1, Abhd4, Slc7a7, Mrpl52, Lrp10, Psmb5, Cebpe, Bcl2l2, Gm20521, Dhrs4, Rnf31,
Psme2, Ipo4, Tm9sf1, Gm49747, Mdp1, Gmpr2, Nedd8, Tinf2, Gm49067, Rabggta, Dhrs1, Nop9, Ripk3, Parp4, Cpap, Mphosph8, Btf3-ps18, Cryl1, Ift88, Eef1akmt1, 1700039M10Rik, Xpo4, Sap18, Mir3077, Zdhhc20,
Micu2, ENSMUSG00000097303, Phf11b, Phf11d, Nup58, Mipep, Mipepos, Sacs, Arl11, Dleu2, ENSMUSG00000097997, ENSMUSG00000098626, ENSMUSG00000099039, ENSMUSG00000102151, Wdfy2, Mir8098, Mir6541, Ctsb, Neil2, Mtmr9, Zfp395, Ptk2b, Mir6539, ENSMUSG00000114446, Egr3,
Ccar2, 9930012K11Rik, Sorbs3, Gm49417, Gm4240, Reep4, Fhip2b, Gm49293, Rcbtb2, Med4, Zc3h13, Cog3, Slc25a30, Gtf2f2, Gm49001, Akap11, Mtrf1, Diaph3, Tbc1d4, Uchl3, Mir5130, Kctd12, Cln5, Obi1, Ndfip2,
Abcc4, Dnajc3, Gm49768, Mbnl2, Stk24, Tm9sf2, ENSMUSG00000085615, Ggact, 4930594M22Rik, Tmtc4, Selenop, Fbxo4, Card6, Ttc33, ENSMUSG00000087532, Ptger4, Gm20957, Dab2, Nup155, Spef2, Amacr, Sub1, Golph3, 1810049J17Rik, Drosha,
6030458C11Rik, ENSMUSG00000115641, Dap, Cct5, Atpsckmt, Cpq, Spag1, Pabpc1, Gm10384, Zfp706, Gm26766, Rrm2b, ENSMUSG00000115249, Gm8705, Eif3e, Emc2, Gm10373, Ebag9, Trps1, Mir1907, Eif3h, Rad21, Dscc1, Deptor, Gm9920,
Mtbp, Mrpl13, Derl1, Atad2, Ntaq1, Fbxo32, Gm15943, Fam91a1, Tyw2, Washc5, Nsmce2, Lratd2, Cyrib, ENSMUSG00000115752, Efr3a, Sla, Gm17035, ENSMUSG00000116289, St3gal1, ENSMUSG00000093387, Trappc9, Ptk2, Gm49066, Slc45a4, ENSMUSG00000099958,
Arc, 4933427E11Rik, Jrk, Ly6e, ENSMUSG00000101132, Gm37042, ENSMUSG00000099034, Top1mt, Gfus, Zfp623, Ccdc166, Sack1h, Iqank1, Scrib, Puf60, Plec, Parp10, Exosc4, Gpaa1, Sharpin, Maf1, Hgh1, Mroh1, Hsf1, Bop1,
Fbxl6, Slc52a2, Adck5, Cpsf1, Slc39a4, Vps28, Tonsl, Ppp1r16a, Slc33a2, Zfp251, Zfp7, Gm49527, Rpl8, Zfp647, 1110038F14Rik, Txn2, Ncf4, Csf2rb2, Csf2rb, Rac2, Cyth4, Gga1, Sh3bp1, Ankrd54, Micall1,
Pick1, Gm49486, Ddx17, Apobec3, Tab1, Atf4, Rps19bp1, Gm23220, Adsl, Mrtfa, 4930483J18Rik, Slc25a17, Xpnpep3, St13, Rbx1, Ep300, ENSMUSG00000080527, ENSMUSG00000103520, L3mbtl2, Rangap1, Aco2, Phf5a, Polr3h, Xrcc6, Desi1,
Ccdc134, Mir33, Smdt1, Naga, Nfam1, Serhl, Poldip3, Rnu12, Cyb5r3, Gm49463, Ttll1, Tspo, Lncppara, Cdpf1, Ttc38, Gtse1, Creld2, Alg12, Pim3, Selenoo, Hdac10, Dennd6b, Ncaph2, Lmf2, Sco2,
C230037L18Rik, Zcrb1, Pphln1, Twf1, Ano6, ENSMUSG00000097643, Scaf11, Slc38a1, Pced1b, Rapgef3, Tmem106c, Asb8, Kansl2, Spmip11, Rnd1, Prkag1, Tuba1a, Gm49450, Tuba1c, Tmbim6, Nckap5l, Bcdin3d, Smarcd1, Lima1, Larp4,
ENSMUSG00000100084, Gm49474, Atf1, Dazap2, ENSMUSG00000097093, Smagp, Cela1, Galnt6, I730030J21Rik, Slc4a8, Fignl2, Acvrl1, Atg101, Soat2, Pfdn5, Myg1, Sp1, Map3k12, Tarbp2, ENSMUSG00000052414, Atf7, Copz1, Zfp385a, Nckap1l, Zfp263,
Zfp597, ENSMUSG00000085048, Tfap4, Nagpa, Eef2kmt, Ciita, Litaf, Zc3h7a, Rsl1d1, 2610020C07Rik, Gspt1, Mir1945, Tnfrsf17, Snx29, Ercc4, Bfar, Pphln1-ps1, A930007A09Rik, Rrn3, Marf1, Mir484, Gm49517, Abcc1, Mzt2, Cebpd,
Gm18334, Dnm1l, ENSMUSG00000089861, Ppm1f, Sdf2l1, Ube2l3, Rimbp3, Snap29, Pi4ka, Crkl, Lztr1, P2rx6, Lrrc74b, Slc7a4, Med15, Slc25a1, Prodh, Rtn4r, Ranbp1, Trmt2a, Comt, Txnrd2, Cdc45, Ufd1, Klhl6,
Klhl24, Parl, Ap2m1, Map3k13, 1300002E11Rik, Senp2, Dgkg, Eif4a2, C730014E05Rik, Rtp4, A230028O05Rik, Ccdc50, Opa1, Gm49757, Gm49756, Acap2, ENSMUSG00000116946, ENSMUSG00000116617, Ncbp2, Ncbp2as2, Pigx, Cep19, Wdr53, Fbxo45, Dynlt2b,
ENSMUSG00000116957, Iqcg, Rpl35a, Snx4, 1700007L15Rik, Itgb5, Umps, Gm15829, Ccdc14, Hacd2, ENSMUSG00000116840, Parp14, Parp9, Dtx3l, Wdr5b, Polq, Ndufb4, Gsk3b, Pla1a, Adprh, ENSMUSG00000097576, Arhgap31, B4galt4, 4932412D23Rik, Ccdc191,
Qtrt2, Naa50, Atp6v1a, Usf3, Spice1, Rmp64, Gm15591, Ift57, ENSMUSG00000087066, Cd47, Cblb, Cep97, Rpl24, Gm28037, Pcnp, Trmt10c, Tbc1d23, Filip1l, Dcbld2, ENSMUSG00000086827, Riox2, Crybg3, Arl6, 4930547E14Rik, Arl13b,
4930453N24Rik, Zfp654, Cggbp1, Chmp2b, Gbe1, Samsn1, Nrip1, Gm49604, 4930478L05Rik, Usp16, Bach1, Gm49704, Scaf4, ENSMUSG00000116582, Mis18a, Urb1, Cfap298, ENSMUSG00000116607, Synj1, Ifnar2, A930006K02Rik, Gm49626, Gm49625, ENSMUSG00000085337, Gart,
Atp5po, ENSMUSG00000087190, Smim11, Runx1, Setd4, Chaf1b, Hlcs, Psmg1, B230307C23Rik, ENSMUSG00000097874, A630089N07Rik, ENSMUSG00000023795, Scaf8, Gm21926, Tfb1m, 1700102H20Rik, 3300005D01Rik, Tmem181a, Rsph3b, Gm49719, Gm6553, Tagap, Mpc1, 1700010I14Rik, 4930452A19Rik,
Prkn, Pacrg, Agpat4, Wtap, ENSMUSG00000085705, Pdcd2, Prdm9, BC002059, Gm5165, Lnpep, Ppp2r1a, Gm49761, Zfp677, Zfp54, Gm50433, Zfp52, 9330136K24Rik, Zfp983, ENSMUSG00000117070, Zfp760, Zfp229, Zfp943, Zfp942, Zfp947, Zfp944,
Zfp758, ENSMUSG00000098164, Zfp945, Zfp40, 6330415G19Rik, Zfp13, Hcfc1r1, Thoc6, Flywch1, Gm16275, Prss27, Pdpk1, Amdhd2, Ccnf, Abca3, Rnps1, D330041H03Rik, E4f1, Pgp, Zfp598, Tbl3, Rps2, Snora64, Snora78, ENSMUSG00000090101,
Msrb1, Meiob, Spsb3, Nubp2, Mrps34, Eme2, Ift140, Cramp1, Telo2, Clcn7, Uqcc4, Tsr3, Gnptg, Ciao3, Antkmt, Wdr24, Jmjd8, Stub1, Rhot2, Wdr90, Rab40c, Axin1, Luc7l, Ergic1, Crebrf,
Bnip1, Gm17382, Zbtb9, Gm50253, Bak1, Gm50295, Itpr3, Gm49773, Smim29, ENSMUSG00000116884, Nudt3, Gm49741, Rps10, ENSMUSG00000087387, Gm49804, Ilrun, Taf11, Anks1, Tcp11, Gm50238, Def6, ENSMUSG00000002250, Fance, Rpl10a, Gm49889,
Gm49868, Stk38, Srsf3, Gm16196, Cdkn1a, BC004004, Gm26885, Gm36199, Rnf8, ENSMUSG00000098374, ENSMUSG00000117376, Btbd9, Gm50240, Wdr4, Gm50103, ENSMUSG00000013562, Pdxk-ps, Brd4, Gm26549, Rasal3, Cyp4f16, Zfp871, ENSMUSG00000091968, Cyp4f13, Cyp4f41-ps,
Zfp472, Zfp101, Adamts10, Myo1f, Zfp414, Hnrnpm, Rab11b, ENSMUSG00000090952, Zbtb22, H2-K2, H2-K1, Ring1, Mir219a-1, Gm26940, Mir219c, H2-Oa, Brd2, H2-DMa, H2-DMb2, Btnl2, ENSMUSG00000083522, Rnf5, Agpat1, Stk19-ps1, Neu1,
Lsm2, ENSMUSG00000073415, Clic1, Ly6g6e, D17H6S53E, Gm20522, Aif1, Lst1, Atp6v1g2, Nfkbil1, H2-D1, Ier3, Dhx16, Atat1, Mrps18b, Ppp1r10, H2-T22, Gm6034, ENSMUSG00000073405, BC023719, H2-T10, ENSMUSG00000092277, ENSMUSG00000092374, ENSMUSG00000092317, Rpp21,
Trim39, Trim26, ENSMUSG00000092556, Supt3, Cdc5l, B230354K17Rik, Hsp90ab1, Gm17080, F630040K05Rik, Mrps18a, Rsph9, Mad2l1bp, Polh, Xpo5, Polr1c, Yipf3, Cul9, Mir6976, Srf, Cul7, Pex39, Rpl7l1, Mrps10, Ccnd3, Gm20517,
Bysl, Med20, Tomm6, Tomm6os, Trem3, Mocs1, Gm20540, Tbc1d5, Efhb, Kat2b, Sgo1, Pot1b, Adgre4, Zfp119a, Zfp959, Zfp119b, Ebi3, Yju2, Gm16712, Sh3gl1, Ubxn6, Hdgfl2, Sema6b, Mydgf, Dpp9,
Ticam1, Plin3, Safb2, Safb, Micos13, Rpl36, Ranbp3, Ndufa11, Vmac, Mllt1, Khsrp, Trip10, Adgre1, Nudt12, Fbxl17, Fer, A930002H24Rik, Man2a1, Gm17133, Ddx11, Rab12, Zbtb14, ENSMUSG00000117069, Tgif1, ENSMUSG00000097154,
Myl12a, Gm49909, ENSMUSG00000117315, Smchd1, Wdr43, ENSMUSG00000117637, Ypel5, Lbh, Xdh, Slc30a6, Nlrc4, Rasgrp3, Fez2, Strn, Eif2ak2, Cebpzos, Rmdn2, Galm, Srsf7, Ttc39d, Dhx57, Morn2, Eml4, Mta3, Gm19696,
Zfp36l2, ENSMUSG00000096415, Thada, Lrpprc, Ppm1b, 1110020A21Rik, Epas1, Rhoq, Gm15978, ENSMUSG00000117486, Msh6, Crem, Mtpap, Svil, Zfp438, Kif5b, ENSMUSG00000117519, Epc1, Rab18, Usp14, Rock1, Esco1, Snrpd1, Abhd3, 4930563E18Rik,
Rbbp8, Gm50069, Gprasp3, Rmc1, Ankrd29, Impact, Rnf138, Zfp397, Zscan30, Zfp35, Zfp24, Slc39a6, Elp2, Mocos, Pik3c3, Polr2d, Gm26533, ENSMUSG00000089529, Mir6361, Epb41l4aos, Gm23639, Srp19, Fam13b, Brd8, Kif20a,
Fam53c, Kdm3b, Egr1, Etf1, Matr3, Spata24, Gm50318, Sting1, Gm41693, Pura, Cd14, Tmco6, Hars1, Hars2, Zmat2, ENSMUSG00000065145, 3222401L13Rik, Hdac3, Rell2, Arap3, Dele1, 1700086O06Rik, Rnf14, Arhgap26, ENSMUSG00000118117,
Lars1, Rbm27, Gm4013, Dcp2, Pggt1b, Eif1a, Ap3s1, Atg12, Tnfaip8, Cd63-ps, Srfbp1, Snx2, Cep120, Csnk1g3, Phax, Aldh7a1, Lmnb1, C330018D20Rik, Rps14, Tcof1, Hmgxb3, Slc26a2, Csnk1a1, Pcyox1l, Txnl1,
Nedd4l, Malt1, Sec11c, Ptpn2, Seh1l, Gm26910, Ldlrad4, 4930546C10Rik, Tcf4, Poli, Mbd2, Mex3c, Cxxc1, Mbd1, Acaa2, ENSMUSG00000088689, Gm23119, Rpl17, Gm23301, Snord58b, Dym, ENSMUSG00000118004, Ier3ip1, ENSMUSG00000117732, Hdhd2,
Pias2, Atp5f1a, Haus1, F830208F22Rik, Rbfa, Naa12, Txnl4a, Slc66a2, Nfatc1, Atp9b, Mbp, Zfp236, Gm10524, Cndp2, Rttn, Mir6359, Mrpl21, Ighmbp2, Tesmin, Chka, Tcirg1, Ndufs8, Aldh3b1, Gm50327, Unc93b1,
Pitpnm1, Coro1b, Tbc1d10c, Ppp1ca, Gm50251, Gm50230, Pold4, Ssh3, Ankrd13d, Grk2, Rbm4b, Rbm4, Slc29a2, Brms1, Yif1a, Rab1b, Eif1ad, Banf1, Cfl1, Ap5b1, Kat5, Znrd2, Gm50387, Scyl1, Slc25a45,
Capn1, Syvn1, Mrpl49, Fau, Vps51, Batf2, Ppp2r5b, Ehd1, Gm14963, Cdc42bpg, Map4k2, Sf1, ENSMUSG00000079467, Gpr137, Bad, Ppp1r14b, Fkbp2, Dnajc4, Nudt22, Trpt1, Fermt3, Stip1, Slc3a2, Wdr74, Stx5a,
Tmem223, Tmem179b, Polr2g, Zbtb3, Hnrnpul2, Ttc9c, Gm50139, Bscl2, Ganab, Eef1g, Gm50345, Fads1, Mir6993, ENSMUSG00000118330, Sdhaf2, Cpsf7, Tmem216, Slc15a3, ENSMUSG00000118027, Tmem109, Ccdc86, Ms4a7, Ms4a6c, Ms4a6b, Ms4a6d,
Stx3, Patl1, Osbp, Gm45116, Zfp91, Lpxn, Gm44505, Vps13a, ENSMUSG00000046388, D030056L22Rik, 1110059E24Rik, Abhd17b, Klf9, Fxn, Zng1, Smarca2, D930032P07Rik, Plpp6, Spata6l, Cdc37l1, Ak3, Jak2, Plgrkt, Cd274, Uhrf2,
Cstf2t, 9130016M20Rik, Sgms1os1, Atad1, Rnls, Lipo3, ENSMUSG00000118513, Lipn, Lipa, Ifit2, Kif20b, Pcgf5, Gm47735, Gm50112, Tnks2, Fgfbp3, A330032B11Rik, Hhex, Cep55, ENSMUSG00000069554, Fra10ac1, Noc3l, Sorbs1, Gm27042, Blnk,
Tm9sf3, Rrp12, Pgam1, Marveld1, R3hcc1l, Pyroxd2, Got1, BC037704, Entpd7, Chuk, Cwf19l1, Hif1an, Slf2, Mrpl43, Twnk, Lzts2, ENSMUSG00000100417, Poll, Dpcd, Fbxw4, Npm3, Gm15491, Oga, Gm50196, Armh3,
4930505N22Rik, Hps6, Ldb1, Nfkb2, 4833438C02Rik, Cuedc2, Actr1a, Wbp1l, Borcs7, Nt5c2, Taf5, Pdcd11, Atp5mk, Calhm2, Stn1, Gsto1, Gsto2, ENSMUSG00000092966, Itprip, Xpnpep1, ENSMUSG00000097636, Dusp5, Gm50394, Gm16299, Casp7,
Dclre1a, Nhlrc2, Fhip2a, B230217O12Rik, Pdzd8, Rab11fip2, ENSMUSG00000091378, Csf2ra, Frmd4a, Prpf18, Mcm10, Camk1d, Nudt5, Cdc123, Upf2, ENSMUSG00000087485, Celf2, Taf3, ENSMUSG00000103570, Atp5f1c, Kin, Gm37851, Pfkfb3, Rsu1, Gm13270,
Vim, Mrc1, Arl5b, Nsun6, Mir7655, Mllt10, Bmi1, 4930447M23Rik, Otud1, Enkur, Thnsl1, Apbb1ip, Pdss1, ENSMUSG00000069136, Psd4, Ehmt1, Arrdc1, Pnpla7, Mrpl41, Nelfb, Tubb4b, Anapc2, Ssna1, Uap1l1, Fut7,
Paxx, Traf2, Tmem141, Fcna, Tmem250, Dnlz, ENSMUSG00000086779, Snapc4, Gm13563, Sec16a, 0610009E02Rik, Notch1, Agpat2, Snhg7os, Surf6, Rexo4, Adamts13, Slc2a6, Vav2, Wdr5, Cfap77, Setx, Ntng2, 6530402F18Rik, Med27,
Rapgef1, ENSMUSG00000048316, Coq4, Trub2, Cercam, Odf2, Dync2i2, Set, Pkn3, Zdhhc12, Zer1, Tbc1d13, Endog, Spout1, Kyat1, Lrrc8a, ENSMUSG00000100747, Nup188, Dolk, Dolpp1, Ptpa, Cstad, Tor1b, Tor1a, BC005624,
Usp20, Gpr107, D330023K18Rik, Fubp3, Abl1, Gm13427, LOC139307843, ENSMUSG00000050592, Uck1, Golga2, Swi5, Ciz1, Bbln, Slc25a25, Dpm2, St6galnac4, St6galnac6, Eng, Stxbp1, ENSMUSG00000085397, Zbtb43, Mapkap1, Psmd5, Phf19, Gm13448,
ENSMUSG00000083533, Cntrl, Dab2ip, Morn5, Ndufa8, Mrrf, Rbm18, Gm25081, ENSMUSG00000108210, Nr6a1, Ppp6c, Arhgap15, Gm13481, Orc4, Mbd5, Rbm43, Nmi, Stam2, Prpf40a, Gm13572, ENSMUSG00000082330, Cd302, Rbms1, Tank, Ifih1,
Gm13616, Ttc21b, Cers6, Klhl23, Ssb, Mettl5, ENSMUSG00000085735, Dync1i2, Dlx1as, Sp3, Wipf1, Atf2, Atp5mc3, Mtx2, Nfe2l2, E030042O20Rik, Ift70b, Ift70a2, Ift70a1, Prkra, Sestd1, Cwc22, 4930440I19Rik, Ube2e3, Cerkl,
Itprid2, Dusp19, Nup35, Itgav, Ctnnd1, Med19, Tmx2, Gm28635, Zdhhc5, Timm10, Slc43a3, Ssrp1, P2rx3, Aplnr, Fnbp4, Mtch2, Kbtbd4, Ndufs3, Psmc3, Gm13778, Spi1, Madd, Acp2, ENSMUSG00000086206, Cstpp1,
Harbi1, Atg13, Ambra1, Dgkz, Pex16, Cd82, Alkbh3, Traf6, Cat, Nat10, Fbxo3, 4931422A03Rik, Tcp11l1, Qser1, Arl14ep, Lin7c, Nop10, Slc12a6, Emc4, Fmn1, ENSMUSG00000085448, Aqr, Dph6, Gm13972, Meis2,
ENSMUSG00000099470, Srp14, Plcb2, Knstrn, Bahd1, Ccdc32, Rpusd2, Knl1, Rad51, Vps18, Ino80, Ndufaf1, Itpka, Gm25857, Rpap1, Mga, Gm28042, ENSMUSG00000087458, Jmjd7, Ehd4, Vps39, AV039307, Ttbk2, Tmem62, ENSMUSG00000105465,
Tubgcp4, Zscan29, Pdia3, Catsper2, Serf2, Hypk, Serinc4, Mfap1b, Wdr76, Mfap1a, Eif3j1, ENSMUSG00000104603, Cops2, Galk2, Dtwd1, Fam227b, Atp8b4, Gabpb1, ENSMUSG00000098024, Usp8, Trpm7, Sppl2a, Ap4e1, Blvra, Itpripl1,
Snrnp200, 1810024B03Rik, Fahd2a, Bcl2l11, Morrbid, Anapc1, Zc3h8, Zc3h6, Gm10762, ENSMUSG00000103532, Ckap2l, Gm14023, ENSMUSG00000086637, Sirpa, Stk35, Idh3b, Vps16, Pced1a, Mrps26, 4930473A02Rik, Ubox5, Fastkd5, Itpa, Pank2, ENSMUSG00000082044,
Pcna, ENSMUSG00000087377, AU019990, Shld1, Jag1, Tasp1, Ndufaf5, Esf1, Kif16b, Snord17, Kat14, Pet117, Zfp133-ps, Sec23b, Smim26, Dtd1, Naa20, Crnkl1, Cfap61, Kiz, Xrn2, Thbd, Gm14120, Nxt1, Cst3,
3300002I08Rik, Pygb, Abhd12, Gins1, Fkbp1a, ENSMUSG00000087433, Psmf1, Fam110a, Slc52a3, Csnk2a1, Tbc1d20, H13, Id1, Tpx2, Tm9sf4, Tspyl3, Kif3b, Asxl1, 2500004C02Rik, Commd7, Efcab8, ENSMUSG00000083732, E2f1, Gm14215, Raly,
Ahcy, ENSMUSG00000109877, Dynlrb1, Ggt7, Acss2, Trpc4ap, Edem2, Uqcc1, Cpne1, Rbm12, Gm28036, Aar2, Rab5if, Blcap, Ctnnbl1, Tti1, Rprd1b, Gm20412, Ralgapb, Dhx35, Gm14221, Mybl2, Oser1, ENSMUSG00000099632, Ttpal,
Ywhab, Dbndd2, Dnttip1, Wfdc3, Pcif1, Zfp335, Zfp335os, Slc35h1, Elmo2, ENSMUSG00000085129, Prex1, Trp53rkb, Arfgef2, Stau1, Znfx1, Zfas1, Gm25878, ENSMUSG00000098430, Slc9a8, Rnf114, Spata2, Ube2v1, Gm14321, Mocs3, Dpm1,
ENSMUSG00000093752, Nfatc2, Zfp64, Stx16, Gnas, Atp5f1e, Prelid3b, Zfp972, Mrgbp, Ogfr, Dido1, Ythdf1, Ppdpf, Rtel1, Tpd52l2, Dnajc5, Samd10, Prpf6, Rgs19, Polr3k, Zc2hc1a, Hey1, Tpd52, ENSMUSG00000088229, C030034L19Rik,
Gm17806, ENSMUSG00000088004, Impa1, Zfand1, Snx16, Lrrcc1, ENSMUSG00000048106, Hltf, Gyg1, Tbl1xr1, Ect2, 1700125G22Rik, Nceh1, Fndc3b, Pld1, Eif5a2, 1700112D23Rik, Rpl22l1, ENSMUSG00000103827, Mynn, Gpr160, Phc3, Zmat3, Pik3ca, Mfn1
